ZNF343 (zinc finger protein 343)
Homo sapiens, ChEA3 tissue library, lung

Content: genes co-expressed with the factor in samples of this tissue

Co-expressed genes (300):
MORN4, MAK16, ELAC2, FAM86EP, KNOP1, PDCD11, TSR1, PMPCA, NOL11, PFAS, DARS2, RUVBL2, QPCTL, MTIF2, POLR1B, UTP14A, MSH6, PHF6, CPAP, TRMT6, TRIM6, DIAPH3, EXOSC2, NOL10, ANLN,
CENPO, DLGAP5, KIF23, CEP55, TICRR, NDUFA7, ABCF2, BCL2L2-PABPN1, BRIP1, SPDL1, GART, PSMD14, C1QBP, TRAM1L1, DHX57, RPL7L1, ZBED8L, MRPL35, KPNA2, FASTKD4, TONSL, CENPI, ESPL1, L3HYPDH, EXO1,
GEMIN5, IARS1, TIPIN, MRPS27, GARS1, UCK2, NLE1, TWNK, INTS2, RAD54B, FITM2, C5orf34, NCAPG, CCT3, EARS2, WDR43, ECT2, GINS1, LINC02693, LIAS, SIX5, NETO2, NAIF1, HEATR3, ERCC6L,
ERCC8, POLR2D, UTP15, ANKRD16, KIF18A, UBE2T, RACGAP1, MTBP, PRC1, SF3B3, POP1, PSMD1, MCM10, GFM2, PPAT, YARS2, DDX10, FANCI, HARS1, RP11-680E19.1, SMG8, CNOT10, PMS2, POLR1A, NPM1,
AP4E1, ZNF229, DDX31, DEPDC1, TPX2, IPO4, PIGW, NDUFB4P12, CENPN, TTI1, POLQ, POLR3D, DBF4, NABP2, LTB4R2, TRIP13, CSE1L, NANP, HEATR1, PTRH2, ZNF629, MELK, BUB1, ZNF112, SSB,
CEBPZ, RCCD1, IRS1, PVR, AGMAT, SKA3, TLCD1, ANAPC1, KNSTRN, NAT10, SPAG5, MFAP1, PUM3, ASPM, CKAP5, TTC27, AC009302.2, TACO1, EMC1, SCO1, COPS7B, OLA1, DHX33, SMYD5, ZSCAN2,
THOC5, EFTUD2, EIF2S1, ARHGAP11A, UHRF1, EIF4A1, HLTF, OTUD6B, PSMG1, CAD, ENDOV, SLC5A6, KIF14, NSMCE1, HSPE1P4, PAICS, ZSCAN20, AL354828.2, CHCHD3, AC005176.2, THAP9, TM9SF1, BCS1L, FAF2, TFB2M,
MTHFD1, PBK, CKAP2L, KIF2C, TUBG1, HMMR, HEATR6, AATF, GGH, PSMC3IP, TMEM177, GTF2H1, NCAPG2, TCOF1, PCNA, RGS20, RP11-157G21.2, NSUN3, RFWD3, NUP205, DCAF13, WDHD1, CCNA2, MAD2L1, TOP2A,
RUVBL1, BMS1, FIGNL1, SHCBP1, RAD18, SIGMAR1, MRM3, TBCE, ESF1, CLPB, MRPL4, CKS1B, IQGAP3, KNL1, PRDX3, MPHOSPH9, SRSF1, MYO19, KIF4A, CORO6, NCBP1, PARPBP, MAPK12, CCT4, FANCB,
TRIM37, DTL, NOLC1, LARS1, AKAP10, ZNF45, BOD1, XPO5, WDR75, TRUB1, MRPS22, MYBBP1A, RP11-198M15.1, CDCA2, KIF15, DDB1, SGO1, DDX21, COA4, MTND4P30, E2F7, NUP37, TCEA2, MRPL17, XPOT,
POLA1, URB2, SPC24, CCNF, HSPA9, HAUS6, CCNB2, TTC23, ENTR1, EIF3B, AP006285.1, AP006285.2, ISL2, TEX10, NOP14, PHKA1, TEDC2, SLC35D1, CTD-3214H19.12, ACLY, PES1, DVL2, MRPL30, DEPDC7, SAE1,
WDR46, GNPNAT1, QSOX2, MARS1, KIAA0753, CCT7, PCF11, FBXO43, AC073465.3, TASOR2, IHO1, EBNA1BP2, KIF20A, DNA2, RRP12, ORC1, IFT56, TSEN2, RBM34, PELP1, HJURP, EI24, TMCO6, NUF2, BUB1B
